Organism: Homo sapiens
Source: ChEA3 tissue library, breast
Content: genes co-expressed with the factor in samples of this tissue

Co-expressed genes (300):
PRKD2, DUS3L, TMEM259, SETD1A, CXXC1, MIB2, AC093838.4, PPP1R12C, DGKQ, RHOT2, ARL8A, ZNF205, USP11, ACIN1, CLASRP, ATG2A, POLRMT, GUK1, FAAP100, FASTK, HGS, NEURL4, SPPL2B, PTOV1, DPP7,
RP11-262M14.2, FBXW5, ZBTB48, NFKB2, FZR1, CLCN7, C1orf159, IDUA, DMPK, CAPN10, ZNF865, DDX39A, TYK2, SNAPC4, MAPK8IP3, ACAP3, SYMPK, RFNG, RP11-444B24.2, SIX5, RFXANK, MTND2P3, LMF2, RNASE11, RP11-79J24.1,
PNKP, RP11-1324A7.2, PIGQ, CTBP1, LRCH4, RP11-552E4.3, XAB2, RP11-655B23.1, OR2A14, ZNF548, RP11-281O15.5, RP11-667K14.8, AGGF1P8, FAM163A, SF3A2, TRAV8-3, AMER2, FAUP2, PMS2P11, LAMTOR3P2, RP11-756D7.1, OR4C9P, DCAF15, NXT1P1, CSNK1D,
RP11-368M16.8, ATP13A1, TRMT2A, LZTS2, BTBD2, RABEP2, ARHGEF10L, SUCLG2P2, RP11-271K11.1, GPS1, TUBGCP6, D2HGDH, ATG4B, AGGF1P7, HEXD, HDAC10, GPR75, TELO2, ATP1B3P1, FKBP8, FHIP2B, PIP5K1C, MAP3K6, RPS27AP14, TP53I13,
ZNF663P, RPL5P19, ARL4AP1, GRAMD1A, FBXW4P1, SGSM2, TNK2, CSNK1G2, MIIP, ANAPC2, YJU2B, ZNF358, OGFR, ALDH16A1, WDR24, LSM3P4, TBC1D17, UBALD1, RBMXP1, SBNO2, TSC2, TAF1C, PPP1R16A, PLEKHM2, PIDD1,
ZMYM6, TCIRG1, RING1, MED25, TRABD, PPP6R2P1, NOXA1, DHX34, HSP90AA5P, STRN4, C12orf56, CAPN15, PLEKHH3, WASH7P, CTD-3214H19.12, RBMXL1, CARMIL3, RP1-15D7.1, STK25, E4F1, APBB3, ACTBP12, TNFRSF14, KRT8P17, SSBP4,
AGGF1P4, PSMA6P1, PRMT1P1, PLEKHA3P1, ARFGAP1, RP11-382D8.3, TOM1L2, RP11-621K7.1, IRF9, SLC38A10, OR2A25, RP11-129H15.4, IGHV3-35, DVL1, PKD1P6, LZTR1, BTBD6, TMEM175, MYL5, ABHD17A, AKAP8L, PKD1, IRF3, AKAP17A, EML3,
RNF31, APBA3, AC131097.4, UCKL1, FLVCR1, FLYWCH1, AGGF1P5, ATP13A2, MAN2C1, SCAF1, RP11-514P8.6, ABCA7, SHARPIN, SNRNP70, FBXL8, MCRIP1, LIME1, AC105443.2, RP11-74M13.5, WDR6, ZFTRAF1, OR4A49P, ZNF653, RTEL1-TNFRSF6B, STK11,
PICK1, TEPSIN, NCKAP5L, PHRF1, SLC75A1, PPP6R2, PHF1, ANO8, INTS11, CHKB-CPT1B, ZNF316, CEP131, SEC14L3, MGRN1, USP9YP21, RABL6, CC2D1A, PFKL, CNKSR1, CHTF18, ZNF775, NISCH, RP11-274B21.3, RNPEPL1, MZF1,
USP20, SHC2, CDK5RAP1, SPSB3, CAMTA2, CROCC, PTPN23, PPP1R37, INPP5E, ENKD1, CHKB, SLC39A13, CPSF1, RP11-182N22.7, WASH2P, CTD-3222D19.2, FAUP1, GLI4, CPTP, GAA, ARMC5, AGAP3, FNTB, B4GALNT4, LMF1,
SIRT6, RHPN1, BTBD6P1, TBKBP1, LTBP3, ADCK5, INTS1, TOX4P1, RAB40C, TRMT1, GAK, ADAMTS10, VPS9D1, PSMD11, MAP1S, DUS1L, ZC3H3, KIFC2, GPSM1, ATAD3B, SLC66A1, GSDMD, RPL7P56, CCDC24, NPDC1,
RP11-1212A22.1, PCED1A, MAP3K11, PLXNB1, TMEM86B, TAFAZZIN, TECPR1, PLA2G4B, WASHC1, WASH3P, RHBDF1, MXD4, SUPT5H, MYO15B, ARVCF, ZNF692, HSF4, MAP2K7, SGSM3, AP1G2, MICAL1, SPNS1, CRIPAK, NXT1, RAB11FIP3

Transcription factor: ZBTB17 (zinc finger and BTB domain containing 17)
